# AVBR

Organism: Caenorhabditis elegans
Source: WormBase anatomy annotations

Ventral cord interneuron, synapses onto VB and DB motor neurons; formerly called beta.

Genes expressed here (37):
- ace-2 (Carboxylic ester hydrolase): WBPaper00049020
- acr-15 (Acetylcholine receptor subunit alpha-type acr-15): WBPaper00028761 | enriched, WBPaper00061340
- add-1 (Adducin-related protein 1;Class II aldolase/adducin N-terminal domain-containing protein): WBPaper00040733
- cam-1 (Tyrosine-protein kinase receptor cam-1): WBPaper00003851
- cho-1 (High-affinity choline transporter 1): WBPaper00049020
- dkf-1 (Serine/threonine-protein kinase dkf-1): WBPaper00027322
- egl-3 (Neuroendocrine convertase 2): WBPaper00004977
- exc-7 (RRM domain-containing protein): WBPaper00058767
- fax-1 (Nuclear hormone receptor family member fax-1): WBPaper00026828 | enriched, WBPaper00061340
- glr-1 (Glutamate receptor 1): WBPaper00004567; WBPaper00002308
- glr-5 (GLutamate Receptor family (AMPA)): WBPaper00004567
- gnrr-6 (G-protein coupled receptors family 1 profile domain-containing protein): WBPaper00059841 | enriched, WBPaper00061340
- grk-2 (G protein-coupled receptor kinase 2): WBPaper00053144
- inx-19 (Innexin-19): WBPaper00034741
- kel-8 (BACK domain-containing protein;BTB domain-containing protein;Kelch-like protein 8): WBPaper00027017
- lgc-55 (Ligand-Gated ion Channel): WBPaper00033406; WBPaper00048522
- lgc-58 (Ligand-Gated ion Channel): WBPaper00015370
- lin-41 (Protein lin-41): WBPaper00061922
- lite-1 (High-energy light unresponsive protein 1): WBPaper00046411
- ncam-1 (NCAM (neural cell adhesion molecule) homolog): WBPaper00033047
- pdf-1 (Pigment dispersing factor homolog pdf-1): WBPaper00041718; WBPaper00060815 | enriched, WBPaper00061340
- pef-1 (Serine/threonine-protein phosphatase with EF-hands pef-1): WBPaper00004766
- rab-6.1 (Ras-related protein rab-6.1): WBPaper00049258
- rig-1 (neuRonal IGCAM): WBPaper00033047
- rig-6 (Contactin rig-6): WBPaper00033047
- sax-3 (Protein sax-3): WBPaper00002997; WBPaper00060815 | enriched, WBPaper00061340
- sra-11 (Serpentine receptor class alpha-11): WBPaper00002314; WBPaper00024232; WBPaper00033406; 2 more
- twk-40 (Potassium channel domain-containing protein): WBPaper00064001 | enriched, WBPaper00061340
- unc-17 (Vesicular acetylcholine transporter unc-17): WBPaper00049020 | enriched, WBPaper00061340
- unc-3 (Transcription factor unc-3): WBPaper00049020 | enriched, WBPaper00061340
- unc-42 (Homeobox protein unc-42): WBPaper00049020; WBPaper00060123; WBPaper00061549 | enriched, WBPaper00061340
- unc-46 (Lysosome-associated membrane glycoprotein 5): WBPaper00050266 | enriched, WBPaper00061340
- unc-6 (Netrin unc-6): WBPaper00002378
- unc-7 (Innexin;Innexin unc-7): WBPaper00034741 | enriched, WBPaper00061340
- unc-8 (Degenerin unc-8): WBPaper00002646
- unc-80 (Protein unc-80): WBPaper00064001 | enriched, WBPaper00061340
- zag-1 (Zinc finger E-box-binding homeobox protein zag-1): WBPaper00055360

Genes expressed here: WBPaper00060123 | enriched, WBPaper00061340 (5):
- ceh-18 (Homeobox protein ceh-18;POU domain protein)
- lim-7 (LIM/homeobox protein lim-7)
- ceh-30 (Homeobox protein ceh-30)
- ceh-31 (Homeobox protein ceh-31)
- ceh-48 (One cut domain family member)

Genes expressed here: WBPaper00060123 (11):
- ceh-100 (Homeobox domain-containing protein)
- ceh-21 (Homeobox protein ceh-21)
- ceh-38 (Homeobox protein ceh-38;One cut domain family member)
- ceh-39 (Homeobox protein ceh-39)
- ceh-41 (Homeobox domain-containing protein)
- ceh-44 (Homeobox protein cut-like ceh-44)
- ceh-58 (Homeobox domain-containing protein)
- ceh-74 (Homeobox domain-containing protein)
- ceh-82 (Homeobox domain-containing protein)
- ceh-88 (Homeobox domain-containing protein)
- ceh-89 (Homeodomain-only protein)

Genes expressed here: WBPaper00060815 (4):
nmr-1, dop-6, glr-4, dop-2

Genes expressed here: enriched, WBPaper00061340 (283):
F32B5.2, ZK287.1, cpd-2, sto-3, nssp-8, frm-8, hot-5, aex-3, Y72A10A.1, unc-77, nssp-58, tsp-7, W05E10.5, pgal-1, egl-21, C14H10.3, lgc-38, nsph-3.2, tig-2, eva-1, npr-25, F53A2.1, Y53F4B.51, C15H9.9, ric-4,
nssp-40, msa-1, atat-2, ftt-2, sem-4, C29H12.6, ceh-23, unc-41, nhr-95, Y73F8A.5, soc-3, npr-10, Y54E10BL.3, nlp-8, F17C8.3, acs-1, ser-4, jip-1, fkb-8, C05C12.1, F13D12.8, C17H12.10, unc-115, stg-2, C09F5.3,
nssp-33, nssp-70, lin-24, max-1, F09G8.5, pghm-1, egl-38, rimb-1, fmi-1, trpp-9, F57B7.2, C26D10.6, dmsr-4, lat-1, ZK1320.5, lad-2, unc-104, glb-32, srab-14, set-11, rgef-1, nssp-43, cpx-1, nlp-14, F09B9.5,
C08G9.1, ida-1, F38B6.6, hic-1, ten-1, lon-2, jnk-1, F53F8.6, unc-53, tbc-7, C31H5.5, mab-20, ric-19, C18D1.2, T23F2.5, prmn-1, acr-8, F43C9.2, ptb-1, unc-76, sipa-1, glb-18, F55C12.4, slc-17.2, pcdr-1,
lim-9, rab-3, rnp-9, jkk-1, frpr-17, lron-3, gst-11, tag-180, col-68, gpc-2, rab-19, Y39G8C.2, T14B4.8, glb-3, cla-1, ZC581.9, nca-2, mbl-1, neto-1, abts-3, F16B3.3, arr-1, lev-10, Y54G2A.41, cmd-1,
fox-1, his-37, F46C5.4, C54D10.5, his-35, eat-6, casy-1, Y54G2A.26, nlp-21, cha-1, F58H10.1, W05H12.1, R08D7.5, lgc-31, nlf-1, sup-1, D1079.1, ncs-2, W07A12.8, F54E4.3, rpy-1, ZK721.3, F39H12.3, acly-2, nrsn-1,
acr-16, pqn-36, acy-1, nssp-15, DH11.5, lgc-40, Y41E3.7, sprr-1, lin-2, F25E5.16, AH9.6, glc-4, nlg-1, C39F7.1, mfsd-6, agr-1, F54B3.4, F32D1.3, ben-1, B0361.4, R04E5.7, rabi-1, his-41, W10C4.1, rgs-6,
nssp-60, tbc-8, F28E10.1, lev-1, Y32H12A.6, snt-1, nssp-23, nsf-1, sbt-1, npr-35, oig-4, F53B1.3, flp-14, ZK470.1, M176.5, sad-1, sra-3, flp-18, K02E10.5, calf-1, nspb-10, octr-1, T01C1.4, ZK673.11, K02F2.5,
twk-32, pdl-1, avr-14, twk-23, marc-4, unc-79, R05C11.4, ubql-1, F32D8.15, oig-1, aldo-1, snt-3, ccdc-149, F32B4.2, C04G2.10, T10C6.7, T28D6.4, ctbp-1, tpan-1, unc-69, mrps-14, cccp-1, kpc-1, T10B5.4, W02C12.2,
acc-4, glb-33, rig-3, ZC434.9, C55C3.8, T21D9.2, slo-2, mtpn-1, F53C3.4, F15G9.6, npr-13, igcm-1, gakh-1, mpz-1, Y57G11C.22, nssp-84, sol-2, M60.7, C54G4.5, C25A8.5, snn-1, gpr-158, F32B4.5, tsct-1, E02A10.3,
atln-2, C24A3.2, flp-9, hot-1, sol-1, T01G1.2, nssp-22, dop-3, maf-1, F43G6.4, npr-21, Y106G6G.2, srv-24, frm-1, B0395.3, Y73B6BL.270, K10C8.4, dmsr-7, aptf-4, frm-3, mec-12, ubh-1, T23F2.3, F10E7.9, M60.6,
Y76B12C.9, cdka-1, inx-1, unc-1, cdh-9, lec-3, ZK652.8, F15G9.1

Identifier: WBbt:0003867
Parent terms: is a lateral ganglion right neuron; is a AVB; is a head neuron; is a embryonic cell
